Disease: Breast cancer stage III
Species: Homo sapiens
Database: DisGeNET, all sources
UMLS: C4721421
Class: Neoplastic Process

Score below 0.1, mostly text-mined (12):
- BRCA1 (BRCA1 DNA repair associated)
- TP53 (tumor protein p53)
- CHEK2 (checkpoint kinase 2)
- BCL2 (BCL2 apoptosis regulator)
- BRCA2 (BRCA2 DNA repair associated)
- CYP19A1 (cytochrome P450 family 19 subfamily A member 1)
- ERBB2 (erb-b2 receptor tyrosine kinase 2)
- MDM2 (MDM2 proto-oncogene)
- MT-CO2 (mitochondrially encoded cytochrome c oxidase II)
- PGR (progesterone receptor)
- TARBP2 (TARBP2 subunit of RISC loading complex)
- SMUG1 (single-strand-selective monofunctional uracil-DNA glycosylase 1)
